GO term: meiotic centromeric cohesion protection in anaphase I
Species: Aspergillus nidulans FGSC A4
Database: Gene Ontology annotations
Description: The process in which the association between sister chromatids of a replicated chromosome centromeric region is maintained during homologous chromosome segregation at meiotic anaphase I after cohesin is cleaved by separase along the arm regions.
Identifier: GO:1990813
Synonyms: anaphase cohesion protection; protection of centromeric cohesion during meiotic anaphase I
Parent terms: is a maintenance of meiotic sister chromatid cohesion, centromeric; is a meiotic cell cycle process; part of homologous chromosome segregation
Aspect: biological process
Evidence codes: IEA electronic annotation

Genes annotated directly (1):
- ANIA_04085 (protein phosphatase 2A structural subunit TPD3): involved in, IEA
